Gata3 (GATA binding protein 3)
Mus musculus, TFLink, small-scale evidence

Targets (19):
- Fgf10 (fibroblast growth factor 10): inferred by curator [TRRUST]; PMID 23220102, 29087512
- Mycn (Mycn proto-oncogene, bHLH transcription factor): chromatin immunoprecipitation assay, inferred by curator [GTRD, TRRUST]; PMID 29087512, 27924024, 20855530
- Runx3 (runt related transcription factor 3): chromatin immunoprecipitation assay, inferred by curator [GTRD, TRRUST]; PMID 29087512, 27924024, 23310955
- Il24 (interleukin 24): inferred by curator [TRRUST]; PMID 29087512, 17111354
- Kcnh2 (potassium voltage-gated channel, subfamily H (eag-related), member 2): inferred by curator [TRRUST]; PMID 29087512, 21536859
- Ifng (interferon gamma): chromatin immunoprecipitation assay, inferred by curator [GTRD, TRRUST]; PMID 17717199, 29087512, 27924024
- Cdx2 (caudal type homeobox 2): inferred by curator [TRRUST]; PMID 19700764, 29087512
- Il10 (interleukin 10): chromatin immunoprecipitation assay, inferred by curator [GTRD, TRRUST]; PMID 29087512, 17111354, 27924024
- Rag2 (recombination activating gene 2): chromatin immunoprecipitation assay, inferred by curator [GTRD, TRRUST]; PMID 10845919, 29087512, 27924024
- Cdkn2c (cyclin dependent kinase inhibitor 2C): chromatin immunoprecipitation assay, inferred by curator [GTRD, TRRUST]; PMID 24167278, 29087512, 27924024
- Dynll1 (dynein light chain LC8-type 1): chromatin immunoprecipitation assay, inferred by curator [GTRD, TRRUST]; PMID 29087512, 27924024, 19483726
- Foxp3 (forkhead box P3): chromatin immunoprecipitation assay, inferred by curator [GTRD, TRRUST]; PMID 21131965, 29087512, 27924024
- Il3 (interleukin 3): inferred by curator [TRRUST]; PMID 17717199, 29087512
- Il13 (interleukin 13): chromatin immunoprecipitation assay, inferred by curator [GTRD, ORegAnno, PAZAR, TRRUST]; PMID 26578589, 18971253, 27924024, 29087512, 17111354
- Dlc1 (deleted in liver cancer 1): inferred by curator [TRRUST]; PMID 29087512, 19483726
- Il5 (interleukin 5): chromatin immunoprecipitation assay, inferred by curator [GTRD, ORegAnno, PAZAR, TRRUST]; PMID 16009272, 16373364, 17717199, 26578589, 18971253, 27924024 and 3 more
- Tbx21 (T-box 21): chromatin immunoprecipitation assay, inferred by curator [GTRD, TRRUST]; PMID 17717199, 29087512, 27924024, 23232398
- Il4 (interleukin 4): chromatin immunoprecipitation assay, inferred by curator [GTRD, TRRUST]; PMID 25037220, 29087512, 27924024
- Erg (ETS transcription factor): inferred by curator [TRRUST]; PMID 29087512, 21536859
